MESP1 (mesoderm posterior bHLH transcription factor 1)
Homo sapiens, ChEA3 tissue library, muscle

Content: genes co-expressed with the factor in samples of this tissue

Co-expressed genes (300):
ENDOG, MRPS24, SLC25A11, RPP25L, PRSS56, NUDT8, CLYBL, ACADS, RSAD1, MRPL16, RILP, MRPL38, FASTK, CPTP, MACROD1, MAF1, DEXI, COX5A, MRPL34, NDUFS3, UBL4A, ZNF524, SIRT3, HSD17B8, TMEM143,
ALKBH7, C11orf71, CYC1, SMDT1, ATPAF1, PLAAT1, NT5M, DBNDD2, ATP5F1D, COQ3, SNRNP25, PHYH, LMO1, MDH2, FITM1, ECHS1, ATG4D, FAM50B, NDUFS2, SNAPIN, HADH, GAMT, EMC6, NDUFB10, MB,
ZNF784, PXMP2, LRRC20, UQCRFS1, CACNG6, PDCD2L, ESRRA, PLPP7, FXYD1, DVL1, SCN1B, LTAP1, FUZ, MRPL41, COX6A2, GOT2, COQ9, XTBD1, PGP, PRADC1, TMEM52, TACO1, ST3GAL3, IMPA2, LDHD,
STBD1, PAM16, DUSP13B, ECI1, PTGES2, NLRX1, ZNF511, FAM89B, DUSP26, USF2, HCCS, DMTN, MRPS18B, ECSIT, DHPS, NDUFAB1, NKAIN1, UBAC1, LIN7B, TBX1, UBL7, COQ2, HDAC11, HIBADH, DECR2,
QDPR, PPP1R1A, SAMM50, RAMP1, MCRIP2, NDUFV1, TMEM203, KBTBD13, FBXO6, LIPT2, LYRM9, ECH1, PPM1J, BAG1, AURKAIP1, CRAT, MECR, TCF15, SPSB3, NDUFS8, ALDH4A1, STARD10, DCXR, MRPS7, TRIM50,
PREB, ASB13, RP11-178C3.1, LRRC14B, BTBD6, LSM10, NDUFA8, ETFA, TMEM11, ASB12, NDUFB11, CHCHD4, PEX5, FOXO4, PTP4A3, S100A1, SDHB, DUSP28, FUNDC2, THAP11, PMF1, POLR3GL, TOMM40L, ACADVL, SURF1,
SIRT4, HOXC9, DNASE1L1, PTGES3L, CTDNEP1, MAP3K10, RTN4IP1, ZMYND12, NMNAT3, ZNF865, C19orf47, NRL, SDHD, NOL3, ARX, DHRS7C, ZNF358, AIMP2, CCDC28B, C22orf39, SH2B2, SDR39U1, SRRD, COX4I2, AVPR2,
SHISA4, FAM220A, EIF4E3, COX8A, CHRNA10, ATPAF2, BCL7B, ACADM, ZNF672, ASB10, C16orf86, CHCHD10, SUCLA2, TRPT1, GTPBP6, PWWP2B, C15orf61, NIPSNAP2, GPT, CKM, HOXA10, MTLN, TUSC2, TM6SF1, DYNLL2,
BORCS6, C6orf136, MOB2, NDUFB7, LBX1, MAP6D1, TMOD4, NGRN, SUCLG1, SLC37A4, ACOT2, LSMEM1, PDK2, CDNF, NFS1, HEBP2, STK25, C3orf18, ATP5MC1, SLC25A20, DYRK1B, ZNF853, WDR62, COQ10A, COQ6,
UPK3A, TMIE, VPS4A, AC007325.4, PEBP1, IDH3B, DNAJA3, MTARC2, ACAD8, HIGD1B, ILRUN, ST6GALNAC2, MARCHF2, DDO, ALDH5A1, PAQR4, EEF1A2, MPC1, UCK1, MRPL15, IDH2, AGMAT, TAFAZZIN, GIMAP7, UQCRC1,
SMCO1, HJV, SLC24A3, HAGH, IMMT, SLC2A4RG, ORAI1, MRM3, POPDC3, CMBL, NIPSNAP3B, HSF1, KLHDC3, ANKRD23, AKAP7, TMEM38A, MYPOP, THEM6, ZC3HC1, CIMAP1D, LYSMD2, MRPL12, SLC25A4, ACYP2, TCAP,
SOX18, BCKDHA, PGAM2, SPR, ENSA, YIPF7, UCKL1, TEF, MAOB, MIF4GD, GTF3A, MRPL58, ARAF, MYOZ3, RTN2, CACNG1, OSBPL1A, TRAP1, PMVK, KEAP1, ADSS1, PERM1, IFRD2, VDAC3, PDHX
